Organism: Homo sapiens
Source: miEAA, MNDR precursor

microRNAs (2):
- hsa-mir-96
- hsa-mir-182

microRNA set: Hereditary spastic paraplegia
